Organism: Homo sapiens
Source: Gene Ontology annotations
Aspect: biological process
Evidence codes: IBA biological aspect of ancestor; IEA electronic annotation; IGI genetic interaction

Genes annotated directly (3):
- AMPD1 (adenosine monophosphate deaminase 1): involved in, IBA
- AMPD2 (adenosine monophosphate deaminase 2): acts upstream of or within, IGI with SGD:S000004498 PMID:23911318 | involved in, IBA; IEA
- AMPD3 (adenosine monophosphate deaminase 3): involved in, IBA

Further genes annotated to more specific terms (8):
PPAT, ADSL, PAICS, GART, PFAS, ATIC, HPRT1, APRT

GO term: IMP biosynthetic process
The chemical reactions and pathways resulting in the formation of IMP, inosine monophosphate.
Identifier: GO:0006188
Synonyms: IMP anabolism; IMP biosynthesis; IMP formation; IMP synthesis
Parent terms: is a purine ribonucleotide biosynthetic process; is a purine ribonucleoside monophosphate biosynthetic process; is a IMP metabolic process
Child terms with annotated genes: 'de novo' IMP biosynthetic process (6); IMP salvage (5)
